Set: Acute Miliary Tuberculosis
Species: Homo sapiens
Database: Harmonizome dataset DisGeNET Gene-Disease Associations
Link: https://www.disgenet.org/browser/0/1/0/C0152915
Set type: disease
Association: gene-disease associations curated from genetic association studies
Measurement: genetic association by data aggregation from genome-wide association and other genetic association studies

Genes (8):
- CCL2 (C-C motif chemokine ligand 2)
- IFNG (interferon gamma)
- IFNGR1 (interferon gamma receptor 1)
- IL12RB1 (interleukin 12 receptor subunit beta 1)
- STAT1 (signal transducer and activator of transcription 1)
- TNF (tumor necrosis factor)
- TSC1 (TSC complex subunit 1)
- TSC2 (TSC complex subunit 2)
